mast cell granule (GO:0042629)
Homo sapiens, miEAA, GO Annotations indirect mature

microRNAs (29):
- hsa-miR-4524b-3p
- hsa-miR-22-3p
- hsa-miR-4317
- hsa-miR-181d-5p
- hsa-miR-6802-3p
- hsa-miR-588
- hsa-miR-411-5p
- hsa-miR-6849-3p
- hsa-miR-181b-5p
- hsa-miR-1306-3p
- hsa-miR-3187-3p
- hsa-miR-6832-5p
- hsa-miR-181a-5p
- hsa-miR-3194-5p
- hsa-miR-6894-3p
- hsa-miR-335-5p
- hsa-miR-181c-5p
- hsa-miR-29a-5p
- hsa-miR-4435
- hsa-miR-661
- hsa-miR-3116
- hsa-miR-4701-5p
- hsa-miR-6514-3p
- hsa-miR-7978
- hsa-miR-26b-5p
- hsa-miR-4293
- hsa-miR-4761-5p
- hsa-miR-6823-5p
- hsa-miR-548s
